Organism: Saccharomyces cerevisiae S288C
Source: Alliance of Genome Resources disease annotations
Evidence codes: IEA electronic annotation

Associated genes (1):
- VMR1 (putative ATP-binding cassette multidrug transporter VMR1): implicated via orthology, IEA based on ABCC8 (Hsa)

Disease: familial hyperinsulinemic hypoglycemia 1
A hyperinsulinemic hypoglycemia characterized by autosomal recessive inheritance of hyperinsulinemic hypoglycemia that is resistant to diazoxide treatment that has material basis in mutation in the ABCC8 gene on chromosome 11p15.
Identifier: DOID:0070219
Synonyms: CONGENITAL ISOLATED HYPERINSULINISM; HHF1; HYPERINSULINEMIC HYPOGLYCEMIA DUE TO FOCAL ADENOMATOUS HYPERPLASIA; HYPERINSULINISM, CONGENITAL; HYPERINSULINISM, FAMILIAL, WITH PANCREATIC NESIDIOBLASTOSIS
Parent terms: is a autosomal dominant disease; is a autosomal recessive disease; is a hyperinsulinemic hypoglycemia
